Organism: Schizosaccharomyces pombe
Source: PomBase single-locus phenotype annotations

Genes whose perturbation gives this phenotype (1):
- rad9 (checkpoint clamp complex protein Rad9): rad9::ura4+ (disruption, Not assayed or wild type, Enzyme assay data) PMID:9566891

Phenotype: normal 5' deoxyribonuclease (pyrimidine dimer) activity during cellular response to UV
A molecular function phenotype in which the observed rate of 5' deoxyribonuclease (pyrimidine dimer) activity is normal (i.e. indistinguishable from wild type) during a cellular response to ultraviolet light.
Identifier: FYPO:0007145
Synonyms: normal 5' deoxyribonuclease (pyrimidine dimer) activity during cellular response to ultraviolet light
Parent terms: is a normal 5' deoxyribonuclease (pyrimidine dimer) activity
